regulation of heart rate (GO:0002027)
Homo sapiens, miEAA, GO Annotations mature

microRNAs (1):
hsa-miR-328-3p
